Organism: Homo sapiens
Source: Enrichr library Rare Diseases AutoRIF Gene Lists
Set type: genes associated with a disease
Resource: https://amp.pharm.mssm.edu/geneshot/

Genes (123):
- ABO (ABO, alpha 1-3-N-acetylgalactosaminyltransferase and alpha 1-3-galactosyltransferase)
- ABR (ABR activator of RhoGEF and GTPase)
- ACE (angiotensin I converting enzyme)
- AFP (alpha fetoprotein)
- APOE (apolipoprotein E)
- APP (amyloid beta precursor protein)
- AQP4 (aquaporin 4)
- ARC (activity regulated cytoskeleton associated protein)
- ASL (argininosuccinate lyase)
- ATP1A3 (ATPase Na+/K+ transporting subunit alpha 3)
- BAAT (bile acid-CoA:amino acid N-acyltransferase)
- BAD (BCL2 associated agonist of cell death)
- BCR (BCR activator of RhoGEF and GTPase)
- BDNF (brain derived neurotrophic factor)
- C19orf12 (chromosome 19 open reading frame 12)
- C9orf72 (C9orf72-SMCR8 complex subunit)
- CAD (carbamoyl-phosphate synthetase 2, aspartate transcarbamylase, and dihydroorotase)
- CAPS (calcyphosine)
- CARS1 (cysteinyl-tRNA synthetase 1)
- CAST (calpastatin)
- CBLIF (cobalamin binding intrinsic factor)
- CBS (cystathionine beta-synthase)
- CD4 (CD4 molecule)
- CHAT (choline O-acetyltransferase)
- CHIA (chitinase acidic)
- CIC (capicua transcriptional repressor)
- CNTNAP2 (contactin associated protein 2)
- COIL (coilin)
- CPM (carboxypeptidase M)
- CYFIP1 (cytoplasmic FMR1 interacting protein 1)
- DCD (dermcidin)
- DHH (desert hedgehog signaling molecule)
- DLD (dihydrolipoamide dehydrogenase)
- DPT (dermatopontin)
- DRD2 (dopamine receptor D2)
- DYRK1A (dual specificity tyrosine phosphorylation regulated kinase 1A)
- EBP (EBP cholestenol delta-isomerase)
- ECD (ecdysoneless cell cycle regulator)
- EFS (embryonal Fyn-associated substrate)
- EHMT1 (euchromatic histone lysine methyltransferase 1)
- F2 (coagulation factor II, thrombin)
- F3 (coagulation factor III, tissue factor)
- FAS (Fas cell surface death receptor)
- FAU (FAU ubiquitin like and ribosomal protein S30 fusion)
- FMR1 (fragile X messenger ribonucleoprotein 1)
- FOS (Fos proto-oncogene, AP-1 transcription factor subunit)
- FOXG1 (forkhead box G1)
- FOXP1 (forkhead box P1)
- FOXP2 (forkhead box P2)
- FRY (FRY microtubule binding protein)
- FUS (FUS DNA/RNA binding protein)
- GAA (alpha glucosidase)
- GAMT (guanidinoacetate N-methyltransferase)
- GAN (gigaxonin)
- GATM (glycine amidinotransferase)
- GNE (glucosamine (UDP-N-acetyl)-2-epimerase/N-acetylmannosamine kinase)
- GNPTAB (N-acetylglucosamine-1-phosphate transferase subunits alpha and beta)
- GNPTG (N-acetylglucosamine-1-phosphate transferase subunit gamma)
- GPI (glucose-6-phosphate isomerase)
- GRIN2A (glutamate ionotropic receptor NMDA type subunit 2A)
- GRN (granulin precursor)
- HP (haptoglobin)
- IDS (iduronate 2-sulfatase)
- INS (insulin)
- KY (kyphoscoliosis peptidase)
- LPA (lipoprotein(a))
- LPL (lipoprotein lipase)
- MALL (mal, T cell differentiation protein like)
- MAPT (microtubule associated protein tau)
- MARCO (macrophage receptor with collagenous structure)
- MECP2 (methyl-CpG binding protein 2)
- MEF2C (myocyte enhancer factor 2C)
- MPG (N-methylpurine DNA glycosylase)
- MPI (mannose phosphate isomerase)
- MSC (musculin)
- MSN (moesin)
- NAGPA (N-acetylglucosamine-1-phosphodiester alpha-N-acetylglucosaminidase)
- NF1 (neurofibromin 1)
- NIPA1 (NIPA magnesium transporter 1)
- NMS (neuromedin S)
- NODAL (nodal growth differentiation factor)
- NPS (neuropeptide S)
- NUCLEOLIN (nucleolin multifunctional protein)
- OTOF (otoferlin)
- PALM (paralemmin)
- PANK2 (pantothenate kinase 2)
- PDF (peptide deformylase, mitochondrial)
- PMM2 (phosphomannomutase 2)
- POLE (DNA polymerase epsilon, catalytic subunit)
- POLG (DNA polymerase gamma, catalytic subunit)
- POR (cytochrome p450 oxidoreductase)
- PRKN (parkin RBR E3 ubiquitin protein ligase)
- PSD (pleckstrin and Sec7 domain containing)
- PTEN (phosphatase and tensin homolog)
- PTS (6-pyruvoyltetrahydropterin synthase)
- RAI1 (retinoic acid induced 1)
- RAN (RAN, member RAS oncogene family)
- REN (renin)
- RHD (Rh blood group D antigen)
- RHO (rhodopsin)
- SCD (stearoyl-CoA desaturase)
- SCN1A (sodium voltage-gated channel alpha subunit 1)
- SELL (selectin L)
- SHANK3 (SH3 and multiple ankyrin repeat domains 3)
- SLC6A8 (solute carrier family 6 member 8)
- SMCP (sperm mitochondria associated cysteine rich protein)
- SMS (spermine synthase)
- SRCAP (Snf2 related CREBBP activator protein)
- SRI (sorcin)
- SRM (spermidine synthase)
- STAR (steroidogenic acute regulatory protein)
- STS (steroid sulfatase)
- TEC (tec protein tyrosine kinase)
- TES (testin LIM domain protein)
- TLE5 (TLE family member 5, transcriptional modulator)
- TNF (tumor necrosis factor)
- TRIO (trio Rho guanine nucleotide exchange factor)
- TTPA (alpha tocopherol transfer protein)
- UBC (ubiquitin C)
- UBE3A (ubiquitin protein ligase E3A)
- VIM (vimentin)
- VIP (vasoactive intestinal peptide)
- WDR45 (WD repeat domain 45)

Gene list: Cluttering
